Disease: Anastomosis
Species: Homo sapiens
Database: DisGeNET, all sources
UMLS: C0332853
Class: Acquired Abnormality

Score 0.1 to 0.3 (2):
EMD, GCY

Score below 0.1, mostly text-mined (153):
ALB, VEGFA, CRP, TNF, ARSA, TGFB1, TWIST1, STS, EGF, FGF2, IL10, PLXNA2, SST, TP53, ABCB11, RGS6, TRAM1, PLA2G15, ACAD8, PYCARD, TMED7, ACSS2, NOD2, ACCS, TICAM2,
TMED7-TICAM2, ACHE, ACTB, AGT, APC, KLK3, ARR3, CA5A, CALB2, CASP1, CASP3, CASR, RUNX3, CD34, CD38, CDX2, CFTR, CLN3, CXADR, CYP27A1, DES, CFD, DUSP6, EPO, F2,
F3, F10, F11, FBN2, FGF1, FGFR1, VEGFD, FLT1, GCG, GEM, GJB1, HIF1A, HMOX1, FOXA1, ERAS, HSPA4, IFNG, IGF1, IL1B, IL1RN, IL6, IL13, CXCL10, KCNH2, KCNK3,
LBR, LMNA, MLH1, NR3C2, MMP1, MMP2, MMP9, MNT, MPI, MPO, MSH2, MTHFR, MUC2, NFE2, NGF, NOS2, PAEP, ABCB4, PLAG1, PLG, PLXNB1, PRKAR1A, PROS1, PSMC5, PTGS2,
PTPRF, RAF1, S100A4, SELE, SELENOP, SKP2, SLC9A2, SLC9A3, SLC15A1, SMARCA1, SPG7, SPN, SYP, TAPBP, TAT, TCF21, TJP1, TLR4, VLDLR, VWF, LAP, DPF3, KCNK5, BECN1, NPEPPS,
TRAF4, NR1I3, ABCB6, TRIM13, DURS1, IRAK3, ZHX2, ACSBG1, MMD, FLVCR1, PSAT1, MDFIC, TUBE1, KCNK9, TLR9, CHD7, RNF213, RAPH1, MMEL1, CORO7, RIOX1, RIOX2, ESAM, MTFMT, PTCRA,
BTBD8, SHC4, CXADRP1
